Relations of Homo sapiens TUBAL3 in curated interaction databases, through Pathway Commons

TUBAL3 interacts with ADAR (BioGRID) [PMID 32433965]; AKAP1 (BioGRID) [PMID 34079125]; AP2B1 (BioGRID) [PMID 34079125]; CAPS (BioGRID) [PMID 33961781]; CCT2 (IntAct/BioGRID) [PMID 26186194, 28514442, 33961781]; CCT3 (IntAct/BioGRID) [PMID 26186194, 28514442, 33961781]; CCT4 (BioGRID) [PMID 33961781]; CCT5 (BioGRID) [PMID 33961781]; CCT6A (IntAct/BioGRID) [PMID 26186194, 28514442, 33961781]; CCT6B (BioGRID) [PMID 26186194, 33961781]; CCT7 (IntAct/BioGRID) [PMID 26186194, 28514442, 33961781]; CFTR (IntAct) [PMID 29924966, 36012204]; CIT (BioGRID) [PMID 31586073]; CRYAA (BioGRID) [PMID 24453475]; CYP2C9 (BioGRID) [PMID 34079125]; DIRAS3 (BioGRID) [PMID 34079125]; DUSP16 (IntAct/BioGRID) [PMID 28330616]; ESR1 (IntAct) [PMID 25604459]; HEXIM1 (BioGRID) [PMID 29845934]; HSP90AA1 (IntAct/BioGRID) [PMID 21360678]; KATNAL2 (IntAct) [PMID 26929214]; KCNK3 (IntAct) [PMID 36012204]; LARP7 (BioGRID) [PMID 29845934]; LRRK2 (IntAct) [PMID 31046837]; MAPK6 (BioGRID) [PMID 36736316].
TUBAL3 interacts with MEPCE (BioGRID) [PMID 29845934]; METTL3 (IntAct/BioGRID) [PMID 29507755]; NEDD1 (BioGRID) [PMID 33961781]; NEK4 (IntAct/BioGRID) [PMID 25798074]; NPHP4 (IntAct/BioGRID) [PMID 26638075]; NR2C2 (BioGRID) [PMID 30463901]; NUDCD1 (IntAct) [PMID 29021621]; NUP155 (BioGRID) [PMID 34079125]; POLR2C (BioGRID) [PMID 34079125]; PRKN (BioGRID) [PMID 35256949, 35509820]; RBM39 (BioGRID) [PMID 28302793]; RBX1 (BioGRID) [PMID 30349055]; RECQL4 (BioGRID) [PMID 29229926]; RIC8B (BioGRID) [PMID 26186194]; RNF2 (BioGRID) [PMID 24457600]; RUFY1 (BioGRID) [PMID 36282215]; RYBP (IntAct) [PMID 34316702]; SHC1 (BioGRID) [PMID 19380743]; SNRNP70 (BioGRID) [PMID 29802200]; TCP1 (BioGRID) [PMID 26186194, 33961781]; TCP11L2 (BioGRID) [PMID 33961781]; TES (BioGRID) [PMID 28378594]; TFCP2 (BioGRID) [PMID 31501420]; TNK1 (BioGRID) [PMID 36736316]; TRIM31 (BioGRID) [PMID 34650049].
TUBAL3 interacts with TUBA1A (IntAct/BioGRID) [PMID 29568061]; TUBA4A (BioGRID) [PMID 33961781]; TXNDC9 (IntAct/BioGRID) [PMID 26186194, 28514442, 33961781]; UBE2M (BioGRID) [PMID 28581483]; USP11 (BioGRID) [PMID 33567341]; USP14 (BioGRID) [PMID 30425250]; UVRAG (IntAct) [PMID 20562859]; VIRMA (BioGRID) [PMID 29507755]; WRAP73 (BioGRID) [PMID 33961781]; YAP1 (BioGRID) [PMID 31501420].